# diphosphoinositol pentakisphosphate kinase activity

Organism: Saccharomyces cerevisiae S288C
Source: Gene Ontology annotations
Aspect: molecular function
Evidence codes: IDA direct assay; IEA electronic annotation; RCA reviewed computational analysis

Catalysis of the reaction: ATP + diphospho-1D-myo-inositol-pentakisphosphate = ADP + bis(diphospho)-1D-myo-inositol-tetrakisphosphate. The isomeric configurations of the diphospho-1D-myo-inositol-pentakisphosphate (PP-IP5) and bis(diphospho)-1D-myo-inositol-tetrakisphosphate (bis-PP-IP4) are unknown.

Genes annotated directly (2):
- KCS1 (inositol polyphosphate kinase KCS1): enables, IDA PMID:11956213
- VIP1 (inositol polyphosphate kinase VIP1): enables, IDA PMID:17412958; IEA; RCA (part of inositol phosphate biosynthetic process; occurs in cytosol; has input ATP(4-); has input 5-diphospho-1D-myo-inositol pentakisphosphate(13-); has output ADP(3-))

Identifier: GO:0000829
Synonyms: inositol heptakisphosphate kinase activity; PP-IP5 kinase activity
Parent terms: is a phosphotransferase activity, phosphate group as acceptor; is a inositol phosphate kinase activity
Child terms with annotated genes: 5-diphosphoinositol pentakisphosphate 1-kinase activity (1)
